Organism: Homo sapiens
Source: Enrichr library Cancer Cell Line Encyclopedia
Set type: genes highly expressed in a cancer cell line relative to other lines
Resource: https://portals.broadinstitute.org/ccle/home

Genes (143):
ABCB4 ABCB5 ABL2 ADHFE1 ALX1 ANKRD45 ANKS1A ART3 ASPA B3GALT2 BAALC BIN3 BIN3-IT1 C10orf90 C3orf70 CA8 CAPN3 CASQ2 CATSPERT CCDC140 CDH19 CHL1 CHL1-AS2 CLRN1 CNP
CNTN6 COL11A1 CORO2B CPN1 CSPG4 CUBN CYGB CYP27A1 DAAM2 DCT EBF3 EDNRB EPHA3 EXTL1 EYA1 FABP7 FAM167B FMN1 FMN2 FOLH1 GAS7 GDNF GHR GLB1L GPAT4
GPR143 GPR180 H1-9P HCCAT5 HPSE2 HTN1 HTR1F HTR2B IDI2-AS1 INPP5F ITGB3 ITIH5 KCNJ13 KCNN2 KDR KIAA0930 KIF6 LDHC LGI3 LINC00052 LINC00189 LINC00326 LINC00327 LOC100505498 LOC100505592
LOC100506834 LOC100507033 LOC285000 LOC340037 LOC641518 LOXL4 LRAT LRGUK LRRK2 LRRN4CL LRRTM4 LYST MAG MEGF10 MESD MICAL3 MLANA MMP16 MMP8 MOSMO MOSPD2 MPZ MUC7 NELL1 NGFR
OMG PAX3 PI15 PKNOX2 PLA1A PLP1 PMEL PMP2 RENBP RHOJ RLBP1 RNASE1 RNF175 ROPN1 RXRG S100B SGCD SHC4 SLAMF9 SLC17A6 SLC18A1 SLC35F1 SLC39A12 SLC45A2 SORCS1
SOX8 TAMALIN TEX41 TFAP2E TLNRD1 TMEM270 TMTC2 TRIM51 TRIM63 TRPM1 TRPM3 TYR TYRP1 VXN WFDC1 ZFP91 ZNF280A ZNF536

Gene set: WM1799 SKIN
